# mitochondrial chromosome

Organism: Candidozyma auris
Source: Gene Ontology annotations
Aspect: cellular component
Evidence codes: IEA electronic annotation

A chromosome found in the mitochondrion of a eukaryotic cell.

Genes annotated directly (2):
- B9J08_000051: located in, IEA
- CJI97_000057: located in, IEA

Identifier: GO:0000262
Parent terms: is a chromosome; part of mitochondrial nucleoid
